Compound: PASIREOTIDE
Species: Homo sapiens
Database: Probes & Drugs

Targets (23):
- ADRA2A (adrenoceptor alpha 2A): biochemical pActivity 4.45
- SSTR2 (somatostatin receptor 2): partial agonist, agonist, inhibitor, antagonist; biochemical pActivity 9.0; cellular pActivity 9.0
- KCNH2 (potassium voltage-gated channel subfamily H member 2): biochemical pActivity 5.2
- ADRA2C (adrenoceptor alpha 2C): biochemical pActivity 5.05
- MC3R (melanocortin 3 receptor): biochemical pActivity 5.29
- HTR2A (5-hydroxytryptamine receptor 2A): biochemical pActivity 5.33
- OPRM1 (opioid receptor mu 1): biochemical pActivity 6.26
- GHSR (growth hormone secretagogue receptor): biochemical pActivity 6.59
- CHRM5 (cholinergic receptor muscarinic 5): biochemical pActivity 4.85
- ADRA2B (adrenoceptor alpha 2B): biochemical pActivity 4.77
- SLC6A2 (solute carrier family 6 member 2): biochemical pActivity 5.46
- OPRK1 (opioid receptor kappa 1): biochemical pActivity 7.28
- HRH2 (histamine receptor H2): biochemical pActivity 5.32
- ADRA1A (adrenoceptor alpha 1A): biochemical pActivity 5.46
- TACR2 (tachykinin receptor 2): biochemical pActivity 4.93
- HTR1A (5-hydroxytryptamine receptor 1A): biochemical pActivity 6.09
- CHRM2 (cholinergic receptor muscarinic 2): biochemical pActivity 4.92
- OPRD1 (opioid receptor delta 1): biochemical pActivity 5.51
- DRD2 (dopamine receptor D2): biochemical pActivity 5.42
- DRD3 (dopamine receptor D3): biochemical pActivity 4.7
- SSTR1 (somatostatin receptor 1): agonist, inhibitor; biochemical pActivity 8.0; cellular pActivity 8.2
- SSTR3 (somatostatin receptor 3): agonist, inhibitor; biochemical pActivity 8.8; cellular pActivity 9.1; drug target
- SSTR5 (somatostatin receptor 5): agonist, inhibitor; biochemical pActivity 9.8; cellular pActivity 9.9; drug target
